CHCHD10
Homo sapiens, miEAA, NPInter precursor

microRNAs (3):
- hsa-mir-107
- hsa-mir-222
- hsa-mir-6838
